Organism: Homo sapiens
Source: DisGeNET, all sources
Class: Acquired Abnormality

Score below 0.1, mostly text-mined (14):
- CFTR (CF transmembrane conductance regulator)
- CRP (C-reactive protein)
- CTSS (cathepsin S)
- IL1A (interleukin 1 alpha)
- IL10 (interleukin 10)
- MUC2 (mucin 2, oligomeric mucus/gel-forming)
- MUC5AC (mucin 5AC, oligomeric mucus/gel-forming)
- SCNN1B (sodium channel epithelial 1 subunit beta)
- TFF1 (trefoil factor 1)
- TFF3 (trefoil factor 3)
- EPX (eosinophil peroxidase)
- USO1 (USO1 vesicle transport factor)
- SLC26A9 (solute carrier family 26 member 9)
- MUC5B (mucin 5B, oligomeric mucus/gel-forming)

Disease: Mucus cast
UMLS: C0333133
